Organism: Mus musculus
Source: Enrichr library TargetScan microRNA 2017
Set type: predicted targets of a microRNA
Resource: http://www.targetscan.org/

Genes (1137):
Treml2, Arhgef12, Col6a6, Hdac2, Skic3, Ptprt, Cys1, Sema5a, Gpx6, Tmem121b, Eloa, Nr4a3, Kcnh8, Fcrl1, Atp1b2, Saxo2, Ddx46, Sh2d4a, Ube2r2, Igfbp7, Angpt2, Hoxa13, Thsd7a, Cbfa2t3, Ldlrad3,
Nav1, Snx27, Ranbp3l, Csmd2, Spon2, Rps6ka3, Septin8, Lamc3, Nolc1, FOXD4L3, Ssh1, Homez, Slc26a7, Apobec4, Glyctk, Amer1, Rassf6, Mgll, Kctd3, Tnfrsf19, Prdm10, Ube4a, Smyd1, Slc22a23, Acsbg1,
Chic1, Nars2, Cxcr5, Med9, Hhla1, Cd83, Pcdhb7, Adamtsl1, Map7, Rcor3, Arfgef2, Adam17, Trim45, Med14, Slc13a5, Stx17, Cdc23, Kdm2b, Mcph1, Mfap3, Mapt, Gstm5, Sorbs2, Map10, Cfi,
Polr3f, Gpr26, Zfand5, Dnaja3, Cacna1b, Cd276, Pcyt1a, Slc7a11, Pgap2, Ccdc117, Acsl6, Gemin8, Svil, Sdc3, Uspl1, Zc3hav1, Rab36, Ubxn2b, Stc1, Septin9, Luzp1, Hltf, Ablim1, Lrch1, Tmem95,
Pgr, Zbtb10, Samtor, St3gal2, Faxc, Glul, Rpusd1, Myd88, Enkur, Itgal, Atxn1l, Pirt, Saxo6, POLR2J3, Mapk6, Txlna, Scd1, Pfkfb2, Cdh17, Scml4, Cert1, Galnt3, Zbtb43, Adamts9, Slc71a2,
Cdv3, Adipor2, Steap3, Rap2c, Ptprb, Pde11a, Casp2, Adam11, Fam199x, Tmigd1, Snn, Tpd52, Aff4, Epha7, Usp45, Fnip1, Rims2, Brwd1, Ptbp2, Tmem41a, Tmem129, C2ORF88, ZNF576, Slc25a32, Apba1,
Wnt5b, Vstm2a, Cbx2, Zbtb24, Nfat5, Cd55, Lancl1, Fxr1, Zfp786, Aldh18a1, Ndst2, Cyria, Mff, Acvr1c, ATP5J2-PTCD1, Lcorl, Mpped1, Creg2, TPSD1, Enah, Vgll3, Dvl1, Tiparp, Ceacam1, Mtmr9,
Ca6, Thbs2, Ubn2, Acox1, Cul2, Fyb2, Pdcd2, Zmym2, Ero1b, Zc4h2, Pnma3, Col4a3, Nufip2, Flrt2, Tmem43, Cdc14a, Wdr33, Kcnj13, Dennd2c, Syn3, Cd47, Tmem150c, Col1a2, Creb5, Fam124b,
Ica1l, Aak1, Rnf185, Sc5d, Lrrc31, Zfp512b, Cbx6, Tmem86b, Smug1, Vstm4, Il18bp, Abcc4, Hdac9, Sp1, Brwd3, Trmt9b, Dtx4, Csmd1, Larp1b, Dpt, Ift74, Sema3f, Tbc1d2b, Vps26b, Exoc7,
Sgcb, Fbxl13, Il22ra1, Trim59, D130043K22Rik, Ina, Tmod3, Sgms2, Zfp24, Fbxo45, Zbtb42, Bcat1, Sgcd, Bcl2l11, Chmp5, G6pc2, Snapc4, Ghsr, Mr1, Atxn1, Klf4, Secisbp2l, Lrfn5, Hmga2, Slc23a1,
Mapk8ip2, Sephs1, Nr2e1, Zmynd8, Paxip1, Fbxo28, Sema4d, Pafah1b2, Kat14, Pphln1, Negr1, Slc16a7, Hps5, Egf, Pcgf5, Csnk1d, Slitrk4, Atp5if1, Ncoa2, C5ORF63, Ino80d, Sf1, Hspa13, A1cf, Rasal2,
Lrrc8b, Rab8b, Kif21b, Fgf7, Trit1, Fbn1, Col4a2, Hoxb3, Ccdc91, Rag1, CST9L, Slc6a15, Tnfsf10, Wasf3, Entpd2, Rab43, Pah, Dgkg, Zfp1, Mcm10, Bend3, Ctbs, Cygb, Lmo3, Sema3a,
Inka2, Esyt2, Zfyve16, Otx1, Ephx2, Tgds, Acap2, Stn1, Gna14, Tada2b, Susd4, Lratd1, Paqr5, Ahdc1, Nr1d2, 2900026A02Rik, Clvs1, Ppp2r3a, Marchf5, Nova1, Tia1, Tmem234, Tmem245, Sprn, Ttbk2,
Btbd7, Plekhg2, Fem1c, Dcaf7, Higd1a, Lrp11, Snrnp27, Dyrk1a, Bcdin3d, Atp6v1c2, Ct55, Zxdb, Etf1, Csn2, Myom1, Slc16a13, Pmepa1, COMMD3-BMI1, Tada3, Rasgrp1, Fsd1l, Capn15, Mkln1, Plpp5, Tsc22d1,
Mthfs, Cers5, Gspt1, Fbxo21, Dsg1a, Sirt5, Cpd, Pxmp4, Rbmx, Aldh5a1, Slc1a2, Pten, Camkk1, Ipmk, Kdm5c, Timm21, Alg10, Dbh, Zfx, Gclm, Reg3a, Crppa, Wt1, Dcx, Ppp3r1,
Sarnp, Zfp422, Ankrd37, Ildr2, Gpr171, Camk2a, Adcy7, Aadat, Erp29, Abhd2, Ppp3cb, Gpr173, Arhgef4, Camsap2, Fbxl18, Brip1, Hs2st1, Cpe, Enox2, Gpr158, Rerg, Gab1, Tmem229b, Amotl1, Timcc,
Timm17b, Oas2, Zfp280c, Krt40, Phlpp1, Zbtb41, Fbxo48, Tram1, TMEM257, Htr2c, STAG3L4, MT1F, Cab39, C9, Fbxo27, Rgl1, Gxylt1, Slc44a2, Cep170, Pdlim5, Eif4enif1, Rpl15, Adgrf5, Rft1, Hbs1l,
Hip1, Hycc2, Sh2b3, Sh3tc2, Mtfr1l, Dnaaf4, Col19a1, Rnf111, Galnt7, Slc18a2, Slc39a13, Foxd2, Chrm2, Sema6d, Hectd2, Cmtm7, Lmx1a, Josd1, Gpr37l1, Fgf14, Adarb2, Adnp2, Gpr137c, Sh3rf3, Spag9,
Gorasp1, S100b, Klhl4, Slitrk6, Col6a5, Rtl3, Usp8, Pcdhb12, Rab12, Rab5b, Kcnc1, Calhm2, Lgsn, Stxbp4, Tlk1, Hnrnpa2b1, Tent5d, Sema3c, Reep1, Mapkapk2, Cbl, Dpyd, B3galnt2, Cdc25b, Phf20,
Zfp641, Fut9, Rassf8, Bsn, Tmie, Evi2b, Pde8a, Frat1, Fam174b, Map3k1, Rad51b, Spata6, Sp4, Nubpl, Crebrf, Capzb, Ets1, Omd, Pou6f1, C3ORF52, C8ORF44, Slc45a3, Mysm1, Nebl, Lin54,
Ppp1r3c, KIAA2026, Tmem231, Ppp1r14c, Ca8, Hpca, Ift38, Pde8b, Tacr1, Sf3b3, FOXD4L4, Nrk, Sec14l1, Snx13, Mus81, Bloc1s2, Ccn3, Aff1, Tdrkh, Gabre, Abcg2, Cgrrf1, Spast, Ptp4a2, Oprl1,
Chrna4, Lhx9, Slc12a2, Colq, Cstf1, Nmt2, Pwp1, Clint1, Bhlhe40, Sfxn5, Dclk1, Papolg, Shprh, C12ORF29, Fam47e, Ntan1, Tmem86a, Pcdhb14, Tollip, Uaca, Slc32a1, Tfrc, Srsf10, Taok1, Arl5a,
Mro, Arf6, Pik3r3, Igfbp3, Phc3, Scml2, Cnst, ZNF286A, Shisa6, Cybrd1, Fancg, Zbtb4, Serpinb5, Eps15, Clip1, Nefl, Plekhm3, Insl6, Ldhd, Lats2, ST20-MTHFS, Xylt1, Tmbim6, Fbxw2, Prc1,
Klf15, Uggt1, Rhbdl3, Mmp24, Lipf, Dtymk, Atp7a, Zc3h11a, Tmem67, Akt3, Sema3e, Coil, Ttll6, Flrt1, Napepld, Rbm48, Aagab, Srek1ip1, Mtdh, Plcxd3, Rap2b, Uri1, Opcml, Depdc5, RPL36A-HNRNPH2,
Ppargc1a, Cd44, Rnf170, Ankrd23, C17ORF58, Tmem170b, Ptar1, Tspan17, Pltp, Psmb2, Irs1, Zscan29, Prcc, Vangl1, Spta1, Eif4e3, Smarca1, Steap4, Tet3, Pdp1, Ndor1, Pogz, Enpp6, Shroom2, C1galt1,
Setd7, Slc25a24, MT1M, Gda, Pof1b, Marchf1, Thumpd3, Tysnd1, Bcl2l1, Wnk3, Slc25a21, Mpeg1, Strip1, Hs6st3, Agpat4, Tafa4, C7ORF31, Arhgef39, Glrb, Ubl3, Tmed7, Kif3b, Bcl2l2, Rictor, Zfp407,
Tbc1d13, Tnfrsf11b, Ucp3, Ncor1, Nme9, SLC35E2B, Ucn2, Ankrd34c, Slc43a3, Ammecr1l, Eef2k, Il17d, Aldh1a3, Nr2c1, Cdk5r1, Celf6, Csgalnact2, Zfp277, Zfp365, Dcn, Mrpl18, Rorb, Prkca, CXORF66, Vipr2,
Cldn1, Jcad, Caprin1, Mcm9, Hcn1, Mbnl3, Pcsk6, KIAA0408, Dkk1, Cbx5, Rhod, Abhd5, Vps54, Grip1, Cx3cr1, Prkab2, Bik, Tk2, Usp9x, Trim16, Slc31a1, Parm1, Erbb4, Api5, Esrp2,
Snx20, Fam221b, Aadacl3, Ambra1, CTRB2, Gata4, Ppp6c, Slc25a27, Trpv1, Tceanc2, Med20, Pwwp2a, Cd226, Kcnk10, Erg28, Asap1, Sdc1, Qrsl1, Zdhhc22, Gpc6, Mtx3, Vcf1, Usb1, Caln1, Slc9a2,
Exoc4, Socs6, Gbp5, Mgat1, Ube2d4, Ankrd29, Grhl1, Pkia, Cd34, Gnrhr, Zic1, Fbxl17, Il7, Fasl, Fam53b, Ncan, Tgfb2, Hnrnph2, D630045J12Rik, Nudcd3, Rpain, Dido1, Slc22a7, ISY1-RAB43, Prelp,
Lsamp, Kcns3, Golt1b, Tspyl5, Ttyh2, Eya3, Sez6l, Pbx2, KRTAP10-12, Elfn2, Mettl8, Kdm7a, Fzd5, Extl2, Msantd4, Lrrk2, Rapgef5, Mob1b, Slc5a3, Chrnb4, Gpr83, Ccdc141, Kif14, Dhdds, Ctsc,
Myoz2, Bub3, Rora, Arhgap26, Spry3, Dsc1, Lnpep, Unkl, Armc7, Atp1b4, Dsel, Chst13, Mn1, CCL13, Abcc9, Swap70, Luzp2, Igsf9b, Ikbke, Chl1, Kcnip3, Ptchd1, Cmc4, Acot13, Plxna2,
Pdhb, Kif20b, Asah1, Tsr1, Stxbp5, C4ORF26, Cfap44, Pgbd1, Cst9, Map3k2, KIAA0825, Sox7, Syk, Sec24a, Dlst, Haus6, Nfam1, Lrrc7, Fam169b, Krt75, Septin3, Disc1, Phf14, Rps6kb1, Oaz2,
Txndc16, Sbno1, Ccdc25, Acbd5, Psip1, Zfp148, Samd8, Srsf1, Lrrc51, Rsu1, Pid1, Pcmtd2, Celf2, Plcd4, Fam222b, Dgke, Osbpl6, FOXD4L6, Ptcd1, Ylpm1, Cdk19, Ehd2, Slc30a4, Cacna1c, Eif4a1,
Aebp2, Art1, Plpp3, Tmeff2, Snx18, Fam76b, Carhsp1, Alx4, Jade3, Anxa6, Btbd1, Snx1, Kl, Pafah1b1, Coro2b, Mog, Anapc15, St6gal2, Homer1, Skap2, Agl, Zfp664, C5ORF64, Dnajc21, Fam107a,
Stk38, S1pr1, Tmprss13, Drp2, Pusl1, Tmem44, Mesd, Fras1, Gucy2c, Vhl, ZNF286B, Prlr, Hnmt, Syp, Rpp14, Smc1a, Synj2, Pura, Lpp, Pak2, Rabgap1, Slc17a5, Sertm1, Slco2b1, As3mt,
Socs4, Cdh6, Smc2, Swi5, Ccdc6, Dpp7, Nup35, Sypl2, Rag2, Cd99l2, Lamb1, Zfp518b, Gpam, C9ORF170, Cpox, Mmp2, Ablim3, Tmem184a, Macc1, Clic5, Aox1, Scrn1, Ctcf, Kctd9, Hnrnpr,
Slc14a1, Tex2, Gimap6, Bend4, Fan1, Apbb2, Fnbp1, Vapb, Nup210, Pde6a, Otp, LINC01600, Ace, Itga6, Mmp25, Arhgap42, Rcc2, Pou2af1, Dok6, Pdzrn4, Agpat5, Arpp19, Ly75, Wnt6, Cep85l,
Slc24a4, Pnma5, Cysltr1, Stk16, Aoc3, Glt8d1, Lims1, Il15ra, Zdhhc21, Stum, Lair1, Cyb5d2, Sla, Cip2a, Peg3, Rbmx2, Sufu, Mtcl3, Pex3, Fbxo40, Maf, Scel, Cbx3, Gucy1b1, Yeats2,
CXORF57, Tex261, Klk4, Siglec1, Fli1, Msx2, Ifnlr1, CASC10, Foxq1, Spin4, Prkaa2, Il17a, Pyroxd1, Mapk1ip1l, Greb1, Ahcyl1, C11ORF87, Slc24a2, Itih5, Emilin1, Wdr48, Mob3b, Mynn, Cyyr1, Lrat,
Psapl1, Clic4, Zc3h12d, ZFY, Cat, Slc25a2, Cnot7, Chd5, Clybl, Foxd4, Eif5a2, Setdb2, Gdap1, Zfp14, Slc25a23, Scai, Diras2, Synpo2, Zyg11b, Fgf2, Dnaja4, Dcaf11, Tmprss11d, Trdn, Rims3,
Atp8b4, Ncf2, Phf6, Actc1, Slc2a12, Adgrf2, Ndc1, Zmat3, Kpna4, Arrb1, Xkr6, Fstl1, Mblac2, Slc40a1, Map1b, Poldip3, Mepe, Cyth4, Washc4, Naa16, FOXD4L1, Dcp1a, Myo1c, Sost, Hoxa2,
Ago1, Dmxl1, Dlc1, Pakap, Tmem263, Cacul1, Asph, Ankrd52, Dpy19l3, Sult1b1, Tspan13, Ppfibp2, Uchl5, Acad11, Apool, Pdilt, Gfod1, Ccdc93, Raph1, Clstn2, Klhl32, Bclaf3, Praf2, Csmd3, Nek1,
Asb11, C5ORF24, Fam8a1, SERPINB3, Wipf2, Otud7b, Ctso, Aprt, Lrrc55, Zbtb33, TRIM16L, Dnajc25, Grik3, Rara, C3ORF58, Kcna4, Asf1a, Birc7, Slc16a1, Epb41l4a, Ank3, ZNF398, Ttc3, Gria4, Trmt2b,
Dtna, Zfyve28, Golga7b, Pin4, Slc17a6, Nhlrc3, Trpm8, Mafk, Gpatch8, Tmppe, H2bc21, Sir2l1, Cul3, Fzd7, Maff, Phex, Ret, Nexmif, Zcchc24, Clec7a, Vipr1, Ercc2, Ptgfr, Frat2, Btbd9,
Gm50487, Rab11fip4, Mrtfb, Cfap263, Itch, Psat1, Prr5l, Rnf144b, Dusp16, Dcdc5, Bmi1, Ccdc198

Gene set: mmu-miR-5123
